integrin alpha9-beta1 complex (GO:0034679)
Mus musculus, miEAA, GO Annotations indirect mature

microRNAs (28):
- mmu-miR-124-3p
- mmu-miR-129-5p
- mmu-miR-148a-3p
- mmu-miR-148b-3p
- mmu-miR-152-3p
- mmu-miR-1892
- mmu-miR-1894-5p
- mmu-miR-1954
- mmu-miR-1960
- mmu-miR-223-3p
- mmu-miR-26a-5p
- mmu-miR-320-3p
- mmu-miR-329-3p
- mmu-miR-362-3p
- mmu-miR-362-5p
- mmu-miR-466d-5p
- mmu-miR-466h-5p
- mmu-miR-466i-5p
- mmu-miR-466j
- mmu-miR-466k
- mmu-miR-466l-5p
- mmu-miR-466m-5p
- mmu-miR-466n-5p
- mmu-miR-5120
- mmu-miR-666-3p
- mmu-miR-669m-5p
- mmu-miR-677-5p
- mmu-miR-802-5p
